hsa-miR-4425
Homo sapiens, Harmonizome dataset TargetScan Predicted Conserved microRNA Targets

Link: http://www.targetscan.org/cgi-bin/targetscan/vert_70/targetscan.cgi?mirg=hsa-miR-4425
Set type: microRNA
Association: target gene-microRNA associations predicted using conserved miRNA seed sequences
Measurement: association by computational motif search

Genes (102):
CHMP1B, CHD1, SECISBP2L, CCDC92, LEPR, MYOM3, HAPLN1, ARHGAP44, NSD1, KIF5B, CTPS2, CYSLTR2, KCNC1, PDE8B, RAB5B, ARB2A, GABRB3, DNAJC22, RAB2A, TOLLIP, PPM1D, SLC25A12, TBL1X, HOXB8, PFN2,
LYPD6, MAP1A, MEX3C, PEG3, YY2, SNX19, STXBP5L, HOXA7, SLC18A1, DUSP3, COPZ1, DIS3, SLTM, SLC36A2, GRID1, PPME1, SF3A3, ADARB2, PPP1R9A, KCND1, PRR3, SLC25A53, NWD1, CACNA1B, ACOT13,
DIAPH1, PUM2, TNIK, CNOT2, NCOA1, HUWE1, ACVR2B, IVL, CIC, TNPO1, MAGI1, HNRNPD, PPP3R1, ZNF687, SMC1A, ACP4, B3GALNT2, CD4, NIPBL, COPG1, NKD1, TPP1, MAL, HOXC8, GIGYF2,
PCDH7, FXR2, MYRIP, PPARGC1B, OPRL1, HPCAL4, USP12, XRN1, TRAF7, RASL10B, SYP, SCRT2, IGSF9B, SIGLEC1, ENAH, PSKH1, BCL2, NOVA1, TTC28, KLK10, TRPS1, MN1, ARHGAP5, TMEM135, DDX6,
ELFN2, CTDSPL
